Organism: Drosophila melanogaster
Source: Alliance of Genome Resources disease annotations
Evidence codes: IEA electronic annotation

Associated genes (1):
- CG4957 (uncharacterized protein): implicated via orthology, IEA based on TACO1 (Hsa)

Disease: mitochondrial complex IV deficiency nuclear type 8
A COX deficiency, benign infantile mitochondrial myopathy characterized by normal early development followed by the onset of slowly progressive decline in neurologic function in the first decade of life resulting in gait difficulties, spasticity, dysarthria, hypotonia, and variable intellectual disability that has material basis in homozygous mutation in the TACO1 gene on chromosome 17q23.3.
Identifier: DOID:0070495
Synonyms: MC4DN8; TACO1-related condition
Parent terms: is a autosomal recessive disease; is a COX deficiency, benign infantile mitochondrial myopathy
